RARS2
Homo sapiens, Harmonizome dataset Pathway Commons Protein-Protein Interactions

arginyl-tRNA synthetase 2, mitochondrial. The protein encoded by this gene is an arginyl-tRNA synthetase that is found in the mitochondrial matrix. Defects in this gene are a cause of pontocerebellar hypoplasia type 6 (PCH6). [provided by RefSeq, Oct 2008] (NCBI Entrez Gene Database, 57038)

Link: http://www.ncbi.nlm.nih.gov/gene/57038
Set type: interacting protein
Association: protein-protein associations from low-throughput or high-throughput protein-protein interaction data
Measurement: association by data aggregation

Genes (577):
RPL8, SEPTIN2, SRP9, SRSF6, SRSF4, RBM3, MRPL51, SNRPD1, MRPL24, RPL22, MRPL28, DDX5, CPSF1, SLC25A10, SNRPB2, MRPL13, POLD1, RBFA, NOP53, MRPS23, NT5DC2, PRPF6, RPS29, DDX6, HNRNPA2B1,
POLR2A, SNRPA1, RPS10, PRDX5, TSLIG3B, CSDE1, PTBP3, HARS2, DDX50, LRPPRC, U2AF2, MRPS18C, USP39, EWSR1, ME2, H1-4, SFXN1, MRPS18A, H1-2, LARP4, U2SURP, LARS1, RPS24, MRPL22, EIF3M,
RBM39, SERBP1, H1-3, SEPTIN9, MRPL48, AHNAK, SLC25A6, SLC25A3, LDHB, PPIG, DDX21, EXOSC5, ATP5F1C, DDX23, VDAC1, GTPBP10, SF3A2, RPS12, EIF3F, HNRNPAB, SNRPD3, LETM1, NDUFAF3, SPATS2L, ERLIN2,
BUD23, ECH1, NIPSNAP1, RBM42, MARS1, RBM19, SUB1, YARS2, LIG3, CLPB, MRPL39, RPL31, SARS2, TIAL1, HSD17B10, USP10, CAVIN1, SRSF1, ALDH18A1, PABPN1, RPL35, YTHDF3, SSBP1, RSL1D1, PGAM5,
EIF3A, POLR1C, PKP3, EIF3K, GRSF1, CARS2, MRPL40, MRRF, G3BP1, RPL32, POLD3, DHX30, MRPL37, SRPRB, ASPH, ATP5MG, NAT10, NDUFS8, RCC1L, MRPL50, IFI16, POLR1G, RPS2, ERAL1, MRPS2,
TDRD5, MTPAP, KHSRP, CDC42, PARP1, MRPS25, RFC4, MTRES1, RFC2, SNRPD2, METTL17, AUH, ELAVL1, DDX18, COL17A1, POLR2C, H1-10, RPL38, SLC25A12, MTREX, MCM3, MCM4, MCAT, AARS2, SRP14,
XRN2, HNRNPF, AIFM1, EIF4B, COLGALT1, HNRNPL, S100A10, ALDH2, ATP5PB, SLC25A18, HNRNPA0, MRPL12, RPS26, NOA1, PRDX4, RPS11, SYNE1, EIF3C, MRPS14, SUPT5H, TRUB2, RPL21, AP2M1, MRPS17, MRPS21,
MRPS22, HPSE, DDX54, NUDT21, POLR2B, COQ8A, PSPC1, KIFC1, NDUFS2, MRPS24, PRPF31, TARDBP, CAPRIN1, MTG1, POLR3C, ACAD9, MRPS10, MRPS35, MRPL14, TMEM109, TAF15, RPS14, TP53, SAFB2, DLD,
CPSF6, SLIRP, HADHA, MRPS6, HSPA9, NOP14, CIRBP, HNRNPA1, VDAC3, TRMT10C, RANBP2, PARS2, NME4, HDLBP, SRSF3, DARS1, MRPL15, EIF4H, ECI1, TRIM28, ATP5F1A, VARS2, OAT, PTCD1, MRPL20,
MRPL4, MRPL27, DHX15, GTF2I, RBMX, TRMT112, RPS18, PDK3, POLDIP2, PRPF3, ATP5F1B, RBM14, PRPF8, COX4I1, HSPA8, CPT2, GADD45GIP1, GLUD2, PLOD3, PMPCA, MRPL55, RTCB, RPUSD4, EIF3D, SEPTIN7,
MRPL9, PNO1, MRPS7, GLUD1, HNRNPD, TMEM214, MTHFD1, EXOSC4, SLC25A5, RPL5, FASTKD2, SGPL1, MRPL43, ACLY, FASTKD1, KPNB1, POLR2I, LSM6, SLC25A1, EHHADH, DNAJA3, H1-5, CSTF2, KCTD12, RPS27,
MRPL19, PTCD3, RTRAF, MRPL21, EEF1A1, RPS3, TRMT6, ETF1, H4C6, AIMP2, RPL27A, SLC25A11, GEMIN5, SND1, MMAB, MCCC2, HK1, RARS1, MRPL17, MALSU1, TOP1, MRPS27, HNRNPC, RPL17, PUS1,
PES1, TUFM, LSM7, PCBP1, PDIA5, QARS, OXA1L, MRPL44, SFPQ, SMARCC1, MRPS34, MCM5, RPL24, KHDRBS1, UQCRFS1, TWNK, DBT, MMUT, UBC, AIMP1, RPS9, PNPLA6, DDX56, CCAR1, RPP38,
MRPS28, DARS2, PHB1, ALDH1B1, HNRNPH1, ETFA, LSM2, FUBP3, GRPEL1, CHCHD1, ISCA1, PRPF19, UQCRC1, MRPL58, FBL, PHLDA3, HSPA1B, NELFB, HTATSF1, XRCC5, TMLHE, PABPC1, THRAP3, POLR2H, POLR1A,
PKP2, HNRNPK, FLAD1, TOX4, RPL36A, YME1L1, MAP4, CPSF2, HNRNPR, SHMT2, PUSL1, LAD1, PRPF4, NPM1, RRP12, MTDH, EIF4G1, CLPX, RPS3A, PYCR2, ABCB7, NSUN2, MRPL41, PUF60, FARS2,
PCCB, HNRNPDL, ILF3, ALYREF, RPS6, MED1, RPL26, CRYBG1, FUS, TARS2, CSTF1, LRRC59, EIF3G, PRRC2C, DIS3, MOGS, CHERP, MRPL3, TRIM29, MRPL2, MRPL10, MRPL32, IMMT, TIMM21, EPRS1,
MCU, SRSF11, TEFM, MRPL11, LSM3, U2AF1, TRMT61A, NDUFV1, RPL23, AFG3L2, RBM15, EIF3L, ANXA2, XRCC6, ATAD3B, EEF1E1, ZC3H15, NDUFA9, SYNCRIP, DDX17, CDC5L, DDX46, EIF3E, SART1, RPS7,
HSPD1, MTIF2, TUBB, GLDC, CKAP5, PRKDC, NGRN, MRPS31, NDUFA13, DDX3X, IQGAP1, HNRNPUL2, PPP1R10, ALDH6A1, LONP1, MRPS11, FAM120A, HSD17B4, C19orf53, FGFBP1, RPL7A, DHX9, PPP1CA, MRPS5, RECQL,
RBM26, DAZAP1, SRSF5, AGK, PPIL4, UQCRC2, TRIM25, NDUFS1, ACADVL, SF3B2, DAP3, BUD31, SF3B5, KARS1, HNRNPU, MRM3, SF3B1, EIF3B, DDX47, SDHA, CELF1, NONO, SNRNP70, RPL19, MRPL54,
FMR1, DBR1, MRPS15, HNRNPH3, SRSF2, SREK1, MRPS9, HDHD5, PRORP, ACOT9, TFAM, AASS, CSTF3, RPS4X, MRPS30, SOX15, POLRMT, ZCCHC8, PCBP2, EIF3H, CKAP4, POLDIP3, SF3A3, PLEC, FXR1,
RPS17, NDUFS3, RPS25, PHB2, RPL23A, EMG1, ZC3HAV1, ILF2, CPT1A, MATR3, PMPCB, CCDC88C, FUBP1, RBM27, SLC25A13, ALDH1L2, API5, STOML2, MRPL16, CHTF18, DHX16, SUPV3L1, MRPL18, POLR2D, NUSAP1,
SF3B3, RPS8, MRPL1, HNRNPM, NUCLEOLIN, STRAP, HNRNPA3, RPS28, GVINP1, PTBP1, IGF2BP2, POLR2E, MRPL46, EFTUD2, MRPL49, NAA38, RPS23, RPUSD3, SNRNP200, MRPL47, CPSF7, CTNND1, MRM1, MSH2, C1QBP,
NSUN4, TFB1M, SF3B4, MRPS16, SLC1A3, PNPT1, MRPS26, SUCLA2, IARS1, DDX1, THNSL1, TFB2M, MOV10, RPS13, ATAD3A, G3BP2, ATP5PD, DDX28, MRPS18B, EIF3I, TMPO, ERH, MGME1, LDHA, SLC25A4,
RPS15A, SF3A1
